Mucolipidosis type III gamma
Homo sapiens, Orphanet rare diseases and associated genes

Mucolipidosis type III gamma (ML 3 gamma) is a very rare lysosomal disease, that has most often been observed in the Middle East, characterized by a progressive slowing of the growth rate in early childhood; stiffness and pain in shoulders, hips, and finger joints; a gradual, mild coarsening of facial features; and by a slower progression, milder clinical course and longer life expectancy than that seen in mucolipidosis type II and mucolipidosis type III alpha/beta. Cognitive function is normal or only slightly impaired and retinitis pigmentosa has been reported in a few patients. Many survive into early adulthood, but ultimately succumb to cardiorespiratory insufficiency.

Identifier: ORPHA:423470
Parent terms: is a Mucolipidosis type III

Associated genes (1):
- GNPTG (N-acetylglucosamine-1-phosphate transferase subunit gamma): disease-causing germline mutation(s) (loss of function), PMID:20034096 PMID:19708128
